# NONHSAG024192

Organism: Homo sapiens
Source: miEAA, NPInter mature

microRNAs (10):
hsa-miR-1251-5p, hsa-miR-136-3p, hsa-miR-154-3p, hsa-miR-186-3p, hsa-miR-346, hsa-miR-425-5p, hsa-miR-485-3p, hsa-miR-506-3p, hsa-miR-539-3p, hsa-miR-876-5p
